Organism: Mus musculus
Source: MSigDB 2026.2.Mm, Mammalian Phenotype Ontology

Members (34):
Dclre1c, Cd79b, Fnip1, Runx1, Fes, Pik3r1, Plcg2, Il2, Blnk, Cdh17, Lrrc8a, Pgm3, Mzb1, Btk, Ets1, Ikzf1, Rag1, Fbxo7, Cyld, Flt3, Dck, Kmt2a, Tnfrsf11b, Pclaf, Trp53,
Cd79a, Tshr, Rad50, Igll1, Esr2, Cd72, Tac4, Nfkbia, Ighm

Set: MP_INCREASED_PRO_B_CELL_NUMBER
greater number of the progenitor cells of the B cell lineage, with some lineage specific activity such as early stages of recombination of B cell receptor genes, but are not yet fully committed to the B cell lineage until the expression of PAX5 occurs
Exact source: MP:0008186
